Disease: focal or diffuse nonepidermolytic palmoplantar keratoderma
Species: Danio rerio
Database: Alliance of Genome Resources disease annotations
Description: A nonepidermolytic palmoplantar keratoderma characterized by focal or diffuse palmoplantar keratodermas with minor or absent nail changes that has material basis in heterozygous mutation in the KRT6C gene on chromosome 12q13.13.
Identifier: DOID:0111710
Synonyms: autosomal dominant focal non-epidermolytic palmoplantar keratoderma with plantar blistering; PPKNEFD
Parent terms: is a nonepidermolytic palmoplantar keratoderma; is a autosomal dominant disease
Evidence codes: IEA electronic annotation

Associated genes (2):
- krt5 (keratin 5): implicated via orthology, IEA based on KRT6C (Hsa)
- krt8 (keratin 8): implicated via orthology, IEA based on KRT6C (Hsa)
